Organism: Candida albicans SC5314
Source: Gene Ontology annotations
Aspect: biological process
Evidence codes: IBA biological aspect of ancestor; IEA electronic annotation; IMP mutant phenotype

Genes annotated directly (9):
- CAALFM_C306150WA (uncharacterized protein): acts upstream of or within, IEA
- GEM1: acts upstream of or within, IMP PMID:29326680
- HAP2 (Hap2p): acts upstream of or within, IMP PMID:40819981
- HAP31 (Hap31p): acts upstream of or within, IMP PMID:40819981
- HAP5 (Hap5p): acts upstream of or within, IMP PMID:40819981
- MKC1 (mitogen-activated serine/threonine-protein kinase): acts upstream of or within, IMP PMID:26197240
- MKK2 (mitogen-activated protein kinase kinase): acts upstream of or within, IMP PMID:26197240 | involved in, IBA
- RHB1 (putative GTPase): acts upstream of or within, IMP PMID:40819981
- SAC7 (Sac7p): acts upstream of or within, IMP PMID:29343748 | involved in, IBA

GO term: regulation of fungal-type cell wall organization
Any process that modulates the rate, frequency or extent of the formation, arrangement of constituent parts, or disassembly of the fungal-type cell wall.
Identifier: GO:0060237
Synonyms: regulation of fungal-type cell wall organisation
Parent terms: is a regulation of cellular component organization; is a regulation of cell wall organization or biogenesis
Regulates: regulates fungal-type cell wall organization
